Organism: Mus musculus (genes given as human orthologs)
Source: Harmonizome dataset MPO Gene-Phenotype Associations
Set type: phenotype
Association: gene-phenotype associations from phenotyping studies of knockout mice
Measurement: association by various assays depending on phenotype

Genes (24):
ADCY3, APOB, ATP8B3, B4GALT1, CATSPER1, CATSPER2, CPLX1, CRISP1, GLRA1, GLRB, KCNU1, MFGE8, NECTIN2, NPC1, OAZ3, ODF1, PLCD4, PRND, PRNP, PRSS21, SLC26A8, SMCP, TALDO1, TNP2

Set: abnormal acrosome reaction
abnormality in the cellular exocytosis of a single, anterior secretory granule following a sperm's attachment to the zona pellucida surrounding an oocyte (Mammalian Phenotype Ontology, MP_0013287)
Link: http://www.informatics.jax.org/searches/Phat.cgi?id=MP:0013287
